Cell type: Cancer stem cell, Undefined, Liver Cancer
Species: Homo sapiens
Database: CellMarker 2.0
Papers: Knock-down of USP22 by small interfering RNA interference inhibits HepG2 cell proliferation and induces cell cycle arrest. Cellular and molecular biology (Noisy-le-Grand, France) 2012 (PMID 23217440) | PKI-587 and sorafenib alone and in combination on inhibition of liver cancer stem cell proliferation. The Journal of surgical research 2013 (PMID 23769634) | 8-bromo-7-methoxychrysin inhibits properties of liver cancer stem cells via downregulation of beta-catenin. World journal of gastroenterology 2014 (PMID 24431896) | Therapies targeting cancer stem cells: Current trends and future challenges. World journal of stem cells 2015 (PMID 26516409) | Novel approach to target cancer stem cells for therapy. Medical hypotheses 2015 (PMID 26611661) | Cancer stem cell-targeted therapeutics and delivery strategies. Expert opinion on drug delivery 2016 (PMID 27866420)
Tissue: Undefined
Condition: Liver Cancer

Marker genes (13):
- Aldehyde dehydrogenase 1: experiment (PMID 23769634)
- CD44 (CD44 molecule (IN blood group)): experiment (PMID 23769634, 24431896); review (PMID 26516409)
- FLOT2 (flotillin 2): reported as ESA; review (PMID 26516409)
- NF2 (NF2, moesin-ezrin-radixin like (MERLIN) tumor suppressor): company (PMID )
- PROM1 (prominin 1): reported as CD133; experiment (PMID 23769634, 24431896, 26611661); review (PMID 26516409, 27866420)
- ITGA6 (integrin subunit alpha 6): reported as CD49f; experiment (PMID 26611661)
- AFP (alpha fetoprotein): company (PMID )
- ANPEP (alanyl aminopeptidase, membrane): reported as CD13; company (PMID )
- ALDH: review (PMID 27866420)
- PTPRC (protein tyrosine phosphatase receptor type C): reported as CD45; company (PMID )
- USP22 (ubiquitin specific peptidase 22): experiment (PMID 23217440)
- CD24 (CD24 molecule): experiment (PMID 23769634); review (PMID 26516409)
- THY1 (Thy-1 cell surface antigen): reported as CD90; company (PMID ); experiment (PMID 26611661); review (PMID 26516409, 27866420)
